Gene list: 18547747-Table1
Species: Homo sapiens
Database: Harmonizome dataset GeneSigDB Published Gene Signatures
Study: PMID:18547747
Link: http://genesigdb.org/genesigdb/signaturedetail.jsp?signatureId=18547747-Table1
Set type: PubMedID
Association: gene-PubMedID associations by PubMedID of publication reporting gene signature
Measurement: association by data aggregation

Genes (117):
ADAM8, ADORA2A, AQP9, BACH1, BAG2, BCL2A1, BCL6, BHLHE40, BIRC2, BIRC3, BNIP3L, BTG1, BTG2, BUB1B, CASP1, CASP3, CASP8, CAST, CCL2, CCL3, CCNA1, CCNA2, CCNB1, CCNB2, CCNE2,
CD55, CDC20, CDC25A, CDC45, CDC6, CDKN1A, CDKN1B, CDKN2D, CEBPD, CEBPE, CR1, CR2, CXCL8, CXCR4, CYBB, DUSP6, FCGR2A, FCGR2B, HBP1, HSPA6, HSPA9, HSPB1, HSPBP1, HSPE1, ICAM3,
ID1, ID2, IL10RA, IL1B, IRF1, IRF7, IRF8, ITGAM, ITGAX, JUNB, MAD1L1, MAD2L1, MCM2, MCM3, MCM4, MCM5, MCM6, MCM7, MRPL3, MYC, NCF1, NCF2, NFKBIA, NINJ1, NOP56,
ODC1, PINK1, PLK1, POLD2, POLE2, POLR1C, PSMA3, PSMC3, PTEN, RAB4B, RCBTB2, RFC3, RFC4, RFC5, RIPOR2, RNF13, S100A12, S100A8, S100A9, SERPINA1, SMARCB1, SNAP23, SNN, SNRPD1, SNRPF,
STK17B, STX3, SYCP2, SYNCRIP, TGFBR2, TLR1, TLR2, TRAP1, TYROBP, UBE2S, UMPS, VAMP3, VAMP5, VNN2, ZBTB18, ZFP36L1, ZNF266
